Organism: Xenopus tropicalis
Source: Xenbase phenotype annotations

Genes whose perturbation gives this phenotype (65):
- arid4a (AT-rich interaction domain 4A): morpholino injection PMID:17112317
- znf326 (zinc finger protein 326): morpholino injection PMID:17112317
- rnf112 (ring finger protein 112): morpholino injection PMID:17112317
- traf1 (TNF receptor associated factor 1): transgenesis PMID:37043537
- rbl2 (retinoblastoma-like 2): morpholino injection PMID:17112317
- actr6 (ARP6 actin related protein 6 homolog): morpholino injection PMID:17112317
- crx (cone-rod homeobox): morpholino injection PMID:25005894
- dmd.1 (dystrophin, gene 1): morpholino injection PMID:17112317
- znf674 (zinc finger protein 674): morpholino injection PMID:17112317
- otx2 (orthodenticle homeobox 2): morpholino injection PMID:25005894
- ywhae (tyrosine 3-monooxygenase/tryptophan 5-monooxygenase activation protein epsilon): morpholino injection PMID:17112317
- hap1 (huntingtin-associated protein 1): morpholino injection PMID:17112317
- kdm2a (lysine (K)-specific demethylase 2A): morpholino injection PMID:17112317
- fzd8 (frizzled class receptor 8): morpholino injection PMID:17112317
- ubn2 (ubinuclein 2): morpholino injection PMID:17112317
- prkci (protein kinase C iota): morpholino injection PMID:17112317
- tgif2 (TGFB induced factor homeobox 2): morpholino injection PMID:17112317
- smad7 (SMAD family member 7): morpholino injection PMID:17112317
- pax9 (paired box 9): morpholino injection PMID:32813698; CRISPR PMID:32813698
- ubtd2 (ubiquitin domain containing 2): morpholino injection PMID:17112317
- pard6g (par-6 family cell polarity regulator gamma): morpholino injection PMID:17112317
- ncaph2 (non-SMC condensin II complex subunit H2): morpholino injection PMID:17112317
- ext1 (exostosin glycosyltransferase 1): morpholino injection PMID:17112317
- pinx1 (PIN2 (TERF1) interacting telomerase inhibitor 1): morpholino injection PMID:17112317
- nipbl (NIPBL, cohesin loading factor): morpholino injection PMID:17112317
- zmym2 (zinc finger MYM-type containing 2): morpholino injection PMID:32891193
- fzd7 (frizzled class receptor 7): morpholino injection PMID:17112317
- pced1a (PC-esterase domain containing 1A): morpholino injection PMID:17112317
- dctn2 (dynactin subunit 2): morpholino injection PMID:17112317
- gsc (goosecoid homeobox): morpholino injection PMID:25005894
- tbxt (T-box transcription factor T): morpholino injection PMID:17112317
- atosa (atos homolog A): morpholino injection PMID:17112317
- zfp160 (zinc finger protein 160): morpholino injection PMID:17112317
- dock7 (dedicator of cytokinesis 7): morpholino injection PMID:17112317
- pard3b (par-3 family cell polarity regulator beta): morpholino injection PMID:17112317
- padi2 (peptidyl arginine deiminase 2): morpholino injection PMID:17112317
- lhx1 (LIM homeobox 1): morpholino injection PMID:25005894; morpholino injection PMID:17112317
- ahnak (AHNAK nucleoprotein): morpholino injection PMID:17112317
- ywhah (tyrosine 3-monooxygenase/tryptophan 5-monooxygenase activation protein eta): morpholino injection PMID:17112317
- nradd (neurotrophin receptor associated death domain): morpholino injection PMID:17112317
- ywhaq (tyrosine 3-monooxygenase/tryptophan 5-monooxygenase activation protein theta): morpholino injection PMID:17112317
- spice1 (spindle and centriole associated protein 1): morpholino injection PMID:17112317
- sugt1 (SGT1 homolog, MIS12 kinetochore complex assembly cochaperone): morpholino injection PMID:17112317
- timm29 (translocase of inner mitochondrial membrane 29): morpholino injection PMID:17112317
- tsg101 (tumor susceptibility 101): morpholino injection PMID:17112317
- traf7 (TNF receptor associated factor 7): morpholino injection PMID:37043537; CRISPR PMID:37043537
- ywhab (tyrosine 3-monooxygenase/tryptophan 5-monooxygenase activation protein beta): morpholino injection PMID:17112317
- nodal3 (nodal homolog 3, gene 1): morpholino injection PMID:17112317
- inhbb (inhibin subunit beta B): morpholino injection PMID:17112317
- chn2 (chimerin 2): morpholino injection PMID:17112317
- tbx2 (T-box 2): morpholino injection PMID:17112317
- klf11 (KLF transcription factor 11): morpholino injection PMID:17112317
- itgb1 (integrin subunit beta 1): morpholino injection PMID:17112317
- cdx1 (caudal type homeobox 1): morpholino injection PMID:17112317
- calhm2 (calcium homeostasis modulator 2): morpholino injection PMID:17112317
- tbxt.2 (T-box transcription factor T gene 2): morpholino injection PMID:17112317
- cdk2ap2 (cyclin-dependent kinase 2 associated protein 2): morpholino injection PMID:17112317
- ing2 (inhibitor of growth family member 2): morpholino injection PMID:17112317
- dynlt1 (dynein light chain Tctex-type 1): morpholino injection PMID:17112317
- cep295 (centrosomal protein 295): morpholino injection PMID:17112317
- fzd6 (frizzled class receptor 6): morpholino injection PMID:17112317
- mau2 (MAU2, sister chromatid cohesion factor): morpholino injection PMID:17112317
- tp53 (tumor protein p53): morpholino injection PMID:17112317
- trmt61a (tRNA methyltransferase 61A): morpholino injection PMID:17112317
- ing5 (inhibitor of growth family member 5): morpholino injection PMID:17112317

Phenotype: abnormal head morphology
Any unspecified morphological anomaly of the head, such as, for example, abnormal shape or colour.
Identifier: XPO:0101634
Synonyms: abnormal morphology of head
